Organism: Mus musculus
Source: MSigDB 2026.2.Mm, GO biological process

Members (25):
A1cf, Adar, Adarb1, Adarb2, Apobec1, Apobec2, Bag4, Dkc1, Dnajb11, Hnrnpab, Hnrnpc, Mettl14, Mettl3, Pus1, Pus3, Pus7, Pus7l, Pusl1, Rpusd2, Rpusd3, Rpusd4, Syncrip, Trub1, Trub2, Wtap

Gene set: GOBP_MRNA_MODIFICATION
mRNA modification
Exact source: GO:0016556
